Set: Lipoid proteinosis of Urbach and Wiethe
Species: Homo sapiens
Database: Enrichr library Rare Diseases AutoRIF Gene Lists
Set type: genes associated with a disease
Resource: https://amp.pharm.mssm.edu/geneshot/

Genes (36):
ABO AGT BCR BORA C2 CAD CDNF DBP DST ECM1 ECM2 EMC1 FAU GPI HEYL HIRA ITCH LAT LYVE1 MAL MAPDA MBP MMP9 NOTO NPC1
NPC2 NTNG1 POLE POMC SMPD1 SRI TF TG TMC6 TMC8 ZAN
